Organism: Xenopus tropicalis
Source: Gene Ontology annotations
Aspect: cellular component
Evidence codes: IBA biological aspect of ancestor

Genes annotated directly (1):
- col5a2: part of, IBA

GO term: collagen type V trimer
A collagen heterotrimer containing type V alpha chains; [alpha1(V)]2alpha2(V) and alpha1(V)alpha2(V)alpha3(V) trimers have been observed; type V collagen triple helices associate to form fibrils.
Identifier: GO:0005588
Parent terms: is a fibrillar collagen trimer
